ZNF227 (zinc finger protein 227)
Homo sapiens, ChEA3 tissue library, heart

Content: genes co-expressed with the factor in samples of this tissue

Co-expressed genes (300):
LINS1, CASP14, EEF1A1P29, TRIM61, CTD-2161E19.1, VDAC1P2, FTH1P20, BTN2A2, PTPRT, LRRC4B, CHMP4C, RORB, POLR3A, ZNF365, ASPN, GAPDHS, AP5B1, TKFC, INO80C, TNFSF4, FKRP, HIRIP3, LIN37, PLD2, CELSR2,
CROCCP3, NME7, DISP2, CTB-63M22.1, ALG10B, HDAC1, HEMK1, MCUR1, CEP97, CEP250, TUBGCP3, UBXN2B, TBCEL, UFD1, GLOD4, DVL2, DNAJC9, ZNF587B, KRR1, SSX2IP, UBASH3B, MRPL30, C1orf122, GABPA, MAPK14,
DPY19L3, RNF20, CTDSPL2, C22orf39, DR1, RNF40, STXBP1, C2orf92, MAFG, ZNF655, CCNT1, WIZ, C19orf47, SLC7A2, STX12, EPRS1, DNAJC7, RALB, ARL2, MCM4, RAB14, ZNF609, CASC3, SSR4, SCAP,
SNF8, SNRPE, LETMD1, DOCK1, LRIG2, GLO1, MIEF1, TUSC3, ZFP90, UBQLN1, PLEKHA5, MOB1A, HELZ, PPP4R2, CTDSPL, SLC16A1, BIRC2, NPIPA1, CHP1, SBF2, FRYL, CCNL2, ARID1B, SMARCC2, ATP2B1,
TRA2B, CAMK2B, MCM3, TAF1D, RPL23, NF1, TANGO2, PARVA, FERMT2, C3orf62, TUBB1, HECTD4, ZBTB38, CORO1C, HNRNPM, DIRAS1, TMEM107, SHMT2, ZMYM2, RBPMS, SEC14L1, NUCKS1, TMC5, RMND5A, GNPTAB,
CPEB4, PLEKHA2, HINT3, PRKAR2B, HNRNPD, CCAR1, JUN, SRSF1, FOXN3, SRSF3, ERICH3, SERINC1, WARS1, HBA2, PRRC2B, RPL23A, EIF3A, RPL32, STMN1, ZNF75A, EPHB4, NPM1P14, CPD, ACAT1, EIF4A2,
EIF4A1, AP2M1, FTO, RPL39, SIAE, RABGGTB, HBB, HES7, CCNL1, MAP1B, WDR74, HSPA8, ADAM9, GNL3, RPL17, CTD-2151A2.2, CTD-2272G21.1, DYNLL1P6, RP1-249C1.1, USP12PY, IGKV2D-36, RP11-492L8.1, OR2L9P, ADAD1P2, RP11-659P15.2,
IFNWP15, RP11-402P6.6, OR51S1, MTND5P5, RP11-440D17.2, SOCS2P2, RP11-97F8.1, OR51N1P, FAM8A5P, OR5AM1P, RP13-644M16.1, OR51F2, RP11-313C15.2, CTD-2324A24.2, AC007557.5, RP11-643A5.1, RP3-388N15.2, AC007253.1, RP11-232D9.4, HMGN1P16, RP11-688D15.2, OR51A6P, AC002127.2, RP11-428G5.1, CTC-394G3.1,
DASS-312M4.10, OR2L8, SDAD1P3, LIN28AP2, RP5-1106H14.1, MAPKAPK5P1, AC091069.1, AC136896.2, IGLVIV-59, OR51A5P, OR52J2P, AC068831.12, RPL17P35, OR51G2, OR14A16, OR51F3P, RP11-290L1.7, RP11-244K5.7, OR51F1, GTF2IP2, XXBAC-BPG16N22.5, PRNT, OR51D1, RP11-111A24.2, AC005178.1,
RP3-495O10.1, RP11-109F19.1, DAMA-236L13.19, CTD-2160D9.1, RP11-737G21.1, RP11-335E8.1, HOXD12, RPL32P14, COX6CP5, FRG2FP, RP11-108F14.1, RP11-388E23.4, RP11-617O8.1, RP5-1014O16.1, RP5-937E21.1, BPY2DP, OR2V2, RP11-303G3.10, RP3-468B3.4, RP11-10E6.1, RP11-361A21.3, RP11-1008M1.1, RP11-642E20.2, RP11-710E1.1, DEFB107B,
USP17L19, RP11-191H23.1, BRD7P6, RP11-90P16.1, RP11-93B21.1, OR7E97P, OR52A5, DUTP3, OR7E8P, CCDC34P1, RP11-366M4.19, ARL2BPP4, RP11-408E5.4, RP6-166C19.14, RP11-185H22.1, TRBV1, RP11-701P16.3, MRPS6P4, OR52E7P, RP11-513D4.3, UBE2Q2P4Y, UBE2Q2P5Y, RFC5P1, CSTP2, MAGEB5,
OR4D10, OR4K15, POTEB2, PRELID3BP2, RP11-14J7.1, RP3-406C18.1, SERPINE4P, SS18L2P2, SSX8P, TAAR2, VN1R74P, OR1S2, CTC-830E23.1, AC007559.1, GXYLT1P2, RP11-1396O13.22, AL662852.1, AL929561.1, BX248413.1, CR388407.1, CR547123.1, CR933783.1, RP11-2G1.3, MTND1P4, RP11-428G5.6
